Ceroid lipofuscinosis, neuronal 1, infantile
Homo sapiens, Harmonizome dataset CTD Gene-Disease Associations

Link: http://ctdbase.org/detail.go?type=disease&acc=MESH:C537948
Set type: disease
Association: gene-disease associations by manual literature curation
Measurement: association by literature curation

Genes (10):
- SYP (synaptophysin)
- GFAP (glial fibrillary acidic protein)
- SIRT1 (sirtuin 1)
- MFN1 (mitofusin 1)
- PARP1 (poly(ADP-ribose) polymerase 1)
- TFAM (transcription factor A, mitochondrial)
- FIS1 (fission, mitochondrial 1)
- RPS6KB1 (ribosomal protein S6 kinase B1)
- PPT1 (palmitoyl-protein thioesterase 1)
- PPARGC1A (PPARG coactivator 1 alpha)
